# RETINA

Organism: Homo sapiens
Source: Enrichr library TISSUES Curated 2025
Set type: genes or proteins expressed in a tissue or cell type
Resource: https://tissues.jensenlab.org/Search

Genes (363):
ARMS2, CRB1, MTNR1B, ENO2, ARR3, RDX, RGS16, G6PC2, SEC16B, CAPZB, RDH10, NEUROD1, SGCD, GOLGB1, SLC24A5, PDE6C, GPR143, PCDH15, NUDT4, PXMP2, NETO1, ACSL4, CDH23, DLG1, ATP5F1A,
GUK1, PPEF2, CLCN4, ABLIM1, ISLR, ADCY6, VCL, CYP4V2, CLTB, LRP12, SERPINI1, GLUL, TOMM40L, SOX2, TGFBR3L, EPB41L2, BSG, TMEM50B, SLC24A1, MEGF10, PRKN, TBPL1, POU6F2, PAICS, MTA2,
GPR75, NXNL1, SFRP5, PRKACB, ECM2, GUCY2D, OLFML2B, CABP5, ANK2, CNGB3, SLC6A6, RGPD4, CHRFAM7A, EYA3, RAX, FRMPD1, TMPRSS3, SIAH1, GNGT2, FMN1, ABCG1, F2RL2, TUBB, B2M, THBS3,
MPP2, DHRS3, PORCN, CHEK2, MPP4, SPTBN5, CACNA2D4, MRPL40, RHOC, CRX, OPTC, SCAPER, FAIM, GRK7, VPS36, RTBDN, EMC8, NANOS2, RGS9BP, NRL, PEX7, SLC4A7, CNGB1, ZNF568, VCAM1,
OLFML2A, H3-3B, CBFA2T2, HLX, ZNF664, ATP1B2, OTX2, FNTA, SPRR3, ORMDL1, MPZ, OPN1MW3, GPR152, FAM161A, USP9X, CREBRF, KIF13A, CRYM, TMOD2, SYNPR, DHRS9, ZNF793, ENO1, DRD2, SLC1A7,
MIER1, NUDT21, PDE6H, SLC25A24, VSX1, CCDC14, DNAJC5, IGFBP2, NEFM, KIF1A, PLCB4, MTX3, ZNF518A, PACSIN2, TLNRD1, CPA6, GUCA1C, GRIK1, MYO1F, ANO2, NDUFA5, RPGR, RORA, ABCA4, LRIT1,
KIF3A, RGS20, GRID2, STAG2, COG2, AOC2, GON4L, PPP2R5C, SAMD7, NPR1, NANOS1, NOTCH2NLB, RDH8, GABRR2, POGZ, DDI2, ENTREP2, FZD5, GPR155, RGMA, INTS3, GNAT2, KCNQ5, ATOH8, PRDM2,
TEF, GNAT1, USP32, RALB, GPN3, CNGA1, CABP1, GALR3, CDS2, GUCY2F, PDAP1, NDP, TMEM215, VEZT, ANKRD33, TUBA1A, FGF12, RASSF2, LRIT2, RTN3, PPP2R5E, NELFE, DYNC2H1, GUCA1ANB-GUCA1A, EGFLAM,
ELOVL4, DHRS7, PHYHIPL, PTH2R, ADGRG4, GDI1, TTR, ALPK3, RAB27A, CABP2, ZNF808, RORB, ELF3, AKR1B10, CHURC1-FNTB, KLHL18, CD44, NUB1, RRAD, EPHA5, TULP1, DDX51, UNC119, MSMO1, ECH1,
AGRN, WDR75, IMPG1, SV2A, RCVRN, MRPS5, LYSMD3, FSCN2, SLC24A4, RDH11, FGF11, POU4F1, DCUN1D4, ATG3, GABRR1, FN1, PNKD, ABCA12, PPP1R3C, ACOX1, NPVF, DACH1, SRRM2, LGALS12, ATP1B1,
PHLPP2, OPN1SW, CHD1L, CISD2, AIPL1, RHOA, MYOC, DNAJC16, ESRRG, NR2E3, SLC38A3, FOSL2, AK1, RAI14, PHC2, SIX3, ALDH4A1, BCL11B, FGF13, CERKL, STIM2, PDE6B, HSD17B14, DMD, FKBP8,
DST, POU4F2, RGL4, USF3, BLOC1S5, CLUL1, TMEM169, SLC6A4, CRB2, SCAND3, MYO7A, SRFBP1, GRIPAP1, MUSK, GRK1, RP1L1, MINDY4, ZNF385A, FABP7, ABCC5, ICE1, SETX, RBP3, RPL9, ARMCX3,
KCNQ4, CLCN3, PTBP2, MAPRE2, MTREX, FBXO44, CALN1, RIPPLY3, USP11, USP9Y, CABP4, STAU2, DGKI, KIFC3, SHROOM2, WDR48, PKM, PDE6G, RPE65, CAPZA2, MYRIP, RPGRIP1, MFGE8, BCO1, PCP4,
GBP6, RRH, ZC3H11A, CRB3, IRF3, ACADS, RNF7, OPN1LW, CNTNAP2, ROM1, FRMPD2, KHDRBS3, PLEKHB1, CPLX4, KCTD16, DPYSL4, EFR3A, PPEF1, CHN1, RHOD, CACNA1F, FGF14, ZNF571, GNA11, HSD17B11,
CDK5RAP2, EML5, RPS24, ARL4D, TAFA2, CYP26B1, CLRN1, PKD2L1, TEN1, MPP3, NAA40, ATP1A4, SLC35A5
